PMC7553275-ppat.1008851.s008.xlsx-UP HS Genes overlap-Common To Duodenum And Colon MAP3K14
Homo sapiens, Enrichr library Rummagene kinases

Study: PMC7553275
Set type: gene sets mined from supplementary tables of open-access papers
Resource: https://rummagene.com/

Genes (54):
ALDOA ARL4C ATP6V1A BAD BCL2L1 CA9 CDX2 CITED4 COPE CTDNEP1 ECH1 ENO2 FAM50A GMDS GOLT1A HCFC1R1 HDGFL2 HRAS IRF7 KLK1 LAMP1 LGALS9 LGALS9B LGALS9C LMAN1
LSM4 MRPL28 MT-CO2 MT-CO3 MT-ND3 MT-ND4 MZT2A MZT2B NENF NHERF2 NME3 PABIR2 PCBP4 PHLDA3 PMP22 RAB5C RGMB RPL13 RPL18 RPL28 RPL36 RPS19 RPS9 SAT2 TIMM17B
TM6SF2 TMEM160 TSPO UBXN1
